EMID1 (Homo sapiens): relations recorded in curated interaction databases

EMID1 interacts with AKTIP (IntAct) [PMID 19549727]; CALU (BioGRID) [PMID 33961781]; CDC5L (BioGRID) [PMID 21988832]; COL12A1 (BioGRID) [PMID 33961781]; COL26A1 (HPRD) [PMID 12221002]; COLGALT2 (BioGRID) [PMID 26186194]; CRTAP (IntAct/BioGRID) [PMID 28514442, 33961781]; DDX39A (BioGRID) [PMID 32393512]; DICER1 (BioGRID) [PMID 33961781]; FUT11 (BioGRID) [PMID 33961781]; HSPA5 (BioGRID) [PMID 33961781]; KCMF1 (BioGRID) [PMID 33961781]; KLHL25 (IntAct/BioGRID) [PMID 26186194, 28514442, 33961781]; KRT40 (BioGRID) [PMID 33961781]; MCM3AP (BioGRID) [PMID 33961781]; NPTXR (BioGRID) [PMID 33961781]; OSBPL3 (BioGRID) [PMID 33961781]; P3H1 (BioGRID) [PMID 33961781]; POTEF (BioGRID) [PMID 33961781]; PPFIBP1 (BioGRID) [PMID 33961781]; PPP6R2 (BioGRID) [PMID 33961781]; PPP6R3 (BioGRID) [PMID 33961781]; RCN2 (BioGRID) [PMID 33961781]; RSPRY1 (BioGRID) [PMID 33961781]; SAV1 (BioGRID) [PMID 33961781].
EMID1 interacts with SDF2L1 (BioGRID) [PMID 33961781]; SELENON (BioGRID) [PMID 33961781]; SEMA3A (BioGRID) [PMID 33961781]; TOP3B (BioGRID) [PMID 35748872]; UBR4 (BioGRID) [PMID 26186194, 33961781]; USP13 (BioGRID) [PMID 33961781]; YTHDF1 (IntAct/BioGRID) [PMID 26186194, 28514442, 33961781].